Organism: Homo sapiens
Source: Enrichr library BioPlex 2017
Set type: proteins that physically interact with the named protein or belong to its complex
Resource: http://bioplex.hms.harvard.edu/

Genes (29):
- MLF1 (myeloid leukemia factor 1)
- SPC25 (SPC25 component of NDC80 kinetochore complex)
- GCC2 (GRIP and coiled-coil domain containing 2)
- MLLT10 (MLLT10 histone lysine methyltransferase DOT1L cofactor)
- NUF2 (NUF2 component of NDC80 kinetochore complex)
- ATG16L1 (autophagy related 16 like 1)
- ZWINT (ZW10 interacting kinetochore protein)
- NSMCE1 (NSE1 component of SMC5/6 complex)
- SPC24 (SPC24 component of NDC80 kinetochore complex)
- RUFY2 (RUN and FYVE domain containing 2)
- NSL1 (NSL1 component of MIS12 kinetochore complex)
- TSNAX (translin associated factor X)
- NRBF2 (nuclear receptor binding factor 2)
- FBXO28 (F-box protein 28)
- TALDO1 (transaldolase 1)
- KIF21B (kinesin family member 21B)
- RUFY1 (RUN and FYVE domain containing 1)
- ZC4H2 (zinc finger C4H2-type containing)
- NDC80 (NDC80 kinetochore complex component)
- MIS12 (MIS12 kinetochore complex component)
- KNL1 (kinetochore scaffold 1)
- STXBP4 (syntaxin binding protein 4)
- PPP1CC (protein phosphatase 1 catalytic subunit gamma)
- BICD2 (BICD cargo adaptor 2)
- CENPC (centromere protein C)
- CEP89 (centrosomal protein 89)
- DSN1 (DSN1 component of MIS12 kinetochore complex)
- ALOX5 (arachidonate 5-lipoxygenase)
- RGPD8 (RANBP2 like and GRIP domain containing 8)

Gene set: PMF1
